Relations of Homo sapiens DNAJB13 in MSigDB transcription factor motif sets, through Pathway Commons

DNAJB13 has its expression controlled by ESRRA; LEF1.